# GO0032183 sumo binding

Organism: Homo sapiens
Source: miEAA, miRWalk GO mature

microRNAs (19):
hsa-miR-193b-3p, hsa-miR-454-5p, hsa-miR-125a-5p, hsa-miR-335-5p, hsa-miR-877-3p, hsa-miR-196b-5p, hsa-miR-125b-5p, hsa-miR-328-3p, hsa-miR-378a-3p, hsa-miR-101-3p, hsa-miR-29c-3p, hsa-miR-192-5p, hsa-miR-215-5p, hsa-miR-27a-3p, hsa-miR-324-5p, hsa-miR-423-3p, hsa-miR-128-3p, hsa-miR-1-3p, hsa-miR-320a-3p
